Organism: Saccharomyces cerevisiae
Source: YeastEnrichr library GO Molecular Function 2018
Set type: genes annotated to a Gene Ontology molecular function

Genes (13):
ADY2, AQR1, ATO2, ATO3, DAL5, FEN2, JEN1, MPC1, MPC2, MPC3, SLY41, YHL008C, YJL193W

Gene set: monocarboxylic acid transmembrane transporter activity (GO:0008028)
